CDK8 (cyclin dependent kinase 8)
Homo sapiens, KEA3, prePPI library

Content: binding partners predicted by PrePPI

Interacting proteins (637):
NEK9, ATIC, ANAPC4, VRK2, PIK3CA, NME1, CHEK1, MAP4K5, GET4, PRP4K, TCEA1, ALK, PPAN, H3C1, CHD2, SHPRH, CUL3, PLK4, ACAP2, CREB1, TRIB2, DCLK1, RAF1, ABI1, RPS6KC1,
TXK, MBP, SRC, CNOT9, MED21, SKIC8, ROCK1, LYPLA1, NEK1, ZBTB35, ANKRD10, NRIP1, CDKL3, MED30, MAP3K5, EXOC1, VPS72, MAPKAPK2, GRWD1, CAB39, CIP2A, CAD, RCOR1, SHC1, CCNT2,
THRA, PRKCZ, ATAD2, HACE1, ABL1, KALRN, CSNK2A2, ULK2, PRKAB1, HSPA4, TBK1, ATM, MED9, CDK11A, SPAST, MAP3K20, PPP1CC, LIMK2, MAP3K11, ANKRD49, VARS1, MMS19, LIN7C, NEDD1, MAP2K1,
PIK3C3, CNPPD1, MED10, SUB1, ESR2, BRD4, PPP2CB, NCBP1, PPP2CA, BTK, RPS6KA1, SETD2, CCNE1, CAB39L, HIPK1, STK11, NEK6, PKMYT1, EPHB2, TTK, KAT2B, NEK7, MED27, SPTBN1, RBM4,
HIPK3, WWP1, RB1, PPP1CA, RIOK1, SCYL3, TLK2, NEDD4L, SMARCA2, PRKX, CDK12, PDPK1, GPALPP1, CHEK2, FBXW11, PRKG2, MAPK8IP3, TARS1, TBL1X, MARK2, PRKCH, LCK, CCND2, SEC22B, PAICS,
H2AZ1, CCNH, UBE2E1, YEATS4, PRKD1, CCNB2, DENND4C, MED12L, NEK4, MED19, EPHA7, CCNA1, PRKAA1, EPHB1, SMARCC2, KIF11, LATS1, DYRK4, PCF11, PPP1R12A, MAP3K1, CDK7, TSR1, CCNI, CDKL1,
HERPUD2, TADA2A, INTS2, CSNK2B, CSE1L, MED26, EPHA3, PSMA2, POLR2A, TBX3, YWHAG, RIOK3, CDC27, SNW1, DAPK1, LSM6, ILK, ITCH, BCL6, TESK1, PIK3R4, STK25, PSEN1, CDC5L, SMAD1,
SGK3, MCC, CAMKK1, STK38, NEK11, GSK3A, MLH1, CPAP, BIN3, CNOT4, MESD, EPHA2, CKS2, TGFBR1, GRB2, DVL3, MED4, PALS1, MAPK8, ATAD2B, MAP3K2, SIK3, PRKDC, GNB1, STAT3,
DHX15, PRKACB, AIMP1, MED8, CPSF7, TAF2, TLK1, JAK1, PTPN11, MED13, PPP2R5D, TRIM37, DVL1, CUL1, CIT, NLK, ST13, DVL2, PIN1, MAPK9, IRAK1, AP5M1, CSNK2A3, MAP2K2, ANKRD13C,
SRPK2, PRKCI, CCNJL, CDK9, MAPKAPK3, CSNK1D, RPS6KB1, CILK1, CDK14, EIF3I, GNA13, BUB3, EPHB3, PARP1, PAK4, MED6, AKT3, ANKIB1, CCNL1, MED7, STK4, CCNG1, ING5, PRKACA, WEE1,
BRCA1, FGFR1, SIN3A, TRIM28, FRK, SREBF1, SNRK, CSNK2A1, MTMR6, SMAD3, CTNNBL1, AATF, HSP90AA1, CNOT6, EZR, BMPR2, MED23, SRSF1, IPO5, RAP1A, NUP93, USP14, PLS3, COPB1, CCT2,
ROR1, GEMIN5, NIPBL, HSPA8, H3-5, STAT1, PPP1CB, TNIK, SMARCA5, CSNK1E, STK17A, AKT1, PRDX3, H3C13, PLK3, CSNK1A1, LATS2, CCT5, JAK2, SUZ12, CCNF, HINT2, LYN, DNAJC8, MAP3K7,
SYK, CDK17, MAML1, STIP1, DCAF13, RPL37, CDK5R1, STK26, CHUK, BRAF, STK38L, EPHA4, DYRK2, HERC2, TAOK2, RBBP4, IKBKB, MARK3, CCNYL1, TNPO1, TBCK, CDK8, YWHAE, RPL24, PRKAR2A,
EIF2S1, EGFR, CNOT1, NCK1, PTK2B, UBE2D2, USP22, VCP, SREBF2, GNB4, MED25, KSR1, CCNK, WDR11, FKBP3, MED14, UBE2D3, CREBBP, ITK, CCNL2, KMT2A, SMARCA1, STK24, PRKCA, VRK1,
UBE2L3, PRKACG, MAP3K12, DUSP12, CDK1, CPSF6, NONO, ZEB2, HDAC1, EP300, TPR, ABL2, TCEA2, CTNNB1, RBL2, PAK5, SGK2, KRAS, BUB1, CDK6, NEK8, RIOK2, HSP90AB1, MED17, USP7,
GPN3, CCND3, MARK1, AKTIP, MED22, VBP1, PCBP2, INVS, MED15, MAP4K3, SPOPL, TNKS2, ARAF, RAD21, SUMO2, PRKCD, EIF2A, RBL1, SFPQ, STRADB, EHMT2, EIF2AK2, DDX31, CDK11B, MLH3,
GNB2, MAPKAPK5, PAK2, CDK2, PRKCQ, NAT10, TAF1, BOP1, REPS1, CDK10, SCYL2, IBTK, MED12, MAP3K4, H2AZ2, UBL4A, MED13L, SUMO1, SMC1A, KAT2A, CUL4A, STK16, PLK2, LRRK2, ROCK2,
CCAR1, PFDN5, BMPR1A, SMAD2, MAP2K4, RPL27A, SMARCC1, ACVR1, PKN2, MED31, APC, SEC23B, THRAP3, ERBB3, ERN1, MED24, STK3, LSM14B, DYRK1A, PPP2R5A, SMC3, TNKS, MYC, PAXIP1, UBE2D1,
CTDP1, CLK2, MIB1, PPP6C, TP53RK, SMU1, CCND1, CDC73, TRRAP, RNASEH1, ACVR1C, PPP5C, PAK1, PSMD1, TCP1, MORF4L2, MAPK14, BAG6, MSH6, MTBP, CTR9, OXSR1, NDUFA9, GSK3B, ADAM10,
AGGF1, SMARCA4, IPO9, GTF2B, STK35, CCNA2, ULK3, MAPK11, YWHAQ, STK17B, TRIB3, MAPK3, RAD54B, ANKMY2, MAP2K7, PFDN2, BUD13, DAPK3, RIPK1, CDH1, CCNB1, SRPK1, CDKN2B, TRAF6, MAST2,
PBK, YES1, ING4, ACVR2A, CCNC, SEC23A, GRK2, RAD18, RYK, CKS1B, AURKB, RAB6A, NME2, C10orf88, TAF5, CORO1C, MAPK6, TBL1XR1, TOP1, BTRC, NAP1L1, TAOK1, PRKAA2, MED1, ERBB2,
TRIB1, AURKA, PPP2R5E, MAPK1, KIT, TP53, LSM1, MAPK8IP1, XPO1, DYRK3, PRKD3, YWHAB, RBM45, NRBP1, CHD1, MASTL, YWHAH, GTF2F1, FGFR2, MED20, NEDD4, SMARCB1, TOMM70, SUPT5H, RIPK2,
HSPA5, DDX1, CLK4, UBE2K, LSM14A, MAP4K4, PPP2R5C, CDK19, GCFC2, RAD23B, RPS6KA3, SMAD5, GPS1, ANKRD17, PAN2, STRADA, MED18, TASOR2, BMX, USP10, TAB2, TEC, HNRNPF, TCEA3, KIDINS220,
NEK2, CDK5, CCNJ, CELF1, POLR2C, PFDN4, PHKG2, LIMK1, MED11, XPO5, KSR2, GABPB1, SUPT7L, CLK1, CSK, EIF2AK3, HDAC2, NEK3, CDK13, PTK2, ERCC3, DYRK1B, PSMD4, HIRA, STRAP,
MED16, GNB5, FYN, CUL2, KAT5, MED29, CDK4, E2F1, SRGAP1, MELK, TNK2, CCNT1, MED28, CNOT6L, PXK, FER, ESR1, AURKC, MATK, CDK16, PAK3, IGF1R, CDK3, CNOT2, SIRT1,
CCNE2, PLK1, YWHAZ, CCNY, HIF1A, TAOK3, CEBPB, HECTD1, SLK, ATP1B1, ACTR6, PFAS
